Organism: Homo sapiens
Source: Enrichr library Rummagene signatures
Set type: gene sets mined from supplementary tables of open-access papers
Resource: https://rummagene.com/

Labelled down (1513):
A2M A4GALT AARD ABCD1 ABHD11 ABHD14B ABI3 ABI3BP ABRACL ACAN ACD ACOT13 ACP5 ACSM3 ACTA2 ACTG2 ACTN1 ACTR1B ACTR3 ACYP1 ADAM23 ADAM9 ADAMTSL4 ADCY3 ADD3
ADGRA2 ADGRB2 ADGRG1 ADGRG6 ADGRL4 ADI1 ADORA2B ADPRH ADRA1B AFAP1L1 AGPAT1 AGRN AGT AHNAK2 AIF1L AIG1 AK5 AKR1A1 AKTIP ALCAM ALDH3B1 ALG12 ALPL AMN1 AMZ2
ANAPC13 ANAPC16 ANGPT1 ANGPTL2 ANKRD1 ANKRD9 ANO10 ANPEP ANTKMT ANTXR2 ANXA1 ANXA3 ANXA5 ANXA6 AOX1 AP1S1 AP1S2 AP2A1 AP2S1 AP3D1 AP3S1 AP4S1 APCDD1 APEH APOBEC3B
APOBEC3D APOBEC3F APOBEC3G APOBEC3H APOO APP ARHGAP11A ARHGAP22 ARHGDIB ARL1 ARL2 ARL4A ARMCX1 ARMCX2 ARMCX5 ARNT2 ARPC1B ARPC2 ARPC3 ARPC5 ARPIN ARRDC1 ARSA ARSJ ARTN
ARV1 ASB18 ASF1B ASPH ATG16L2 ATOH8 ATOX1 ATP2B4 ATP5MC1 ATP5MC3 ATP5MF ATP5MK ATP5PD ATP5PF ATP6AP2 ATP6V1E2 ATP6V1G1 ATP8B3 ATPSCKMT ATRAID ATXN10 AURKA AXL B3GALNT1 B3GALT9
B3GLCT B3GNT9 B4GALNT1 B4GALT2 B4GALT4 B4GAT1 BACE1 BACE2 BAD BANF1 BAX BBIP1 BBS2 BCAP31 BCAT1 BCL2L1 BDH1 BDKRB1 BDNF BEND6 BEX1 BEX2 BEX3 BGN BHLHE41
BID BIRC2 BIRC5 BIVM BLTP2 BLVRA BOLA3 BORA BRD3OS BST2 BTBD6 BUB1 C1GALT1C1 C1QTNF1 C1R C1S C5 CA9 CABP1 CALD1 CALU CAMK2N2 CANT1 CAP2 CAPG
CAPN1 CAPN2 CAPZB CAV1 CAV2 CBX1 CBX7 CCBE1 CCDC124 CCDC167 CCDC18 CCDC71L CCDC74A CCDC74B CCDC80 CCDC90B CCL2 CCM2 CCN5 CCNB1 CCNB3 CCND1 CCNF CCNI CCT6A
CD151 CD320 CD59 CD63 CD68 CD82 CD9 CD99 CD99L2 CDA CDC14B CDC14C CDC26 CDC42 CDCA3 CDCP1 CDH13 CDH4 CDH6 CDK1 CDK5 CDKN3 CEACAM1 CEACAM21 CEACAM5
CEACAM6 CEACAM7 CEBPZOS CEMIP CENPA CENPI CENPM CENPW CENPX CEP55 CERCAM CES2 CETN2 CETN3 CFB CFDP1 CFH CFI CFL2 CHCHD2 CHCHD2P9 CHID1 CHMP2A CHMP6 CHPF2
CHRAC1 CHST4 CIP2A CISD2 CISD3 CKAP4 CLCA2 CLDN1 CLDN11 CLDN7 CLEC11A CLEC3B CLIC1 CLIC4 CLSTN1 CLU CMC4 CMKLR2 CMTM1 CNDP2 CNIH3 CNN3 CNPY4 CNRIP1 COA3
COL11A1 COL12A1 COL13A1 COL15A1 COL17A1 COL1A2 COL4A2 COL6A2 COL6A3 COL8A1 COL8A2 COMMD2 COMT COPG2 COPS7A COPZ2 COQ3 COX14 COX17 COX6B1 COX6C COX7B COX7B2 CPED1 CPOX
CPQ CPSF2 CPTP CRACD CRADD CRAT CREB3L1 CRELD2 CRYAB CRYL1 CRYZ CSF2RA CSGALNACT1 CSNK1G2 CSPG4 CSRP1 CSTB CTBP1 CTBS CTNNBIP1 CTPS2 CTSB CTSK CTSL CTSV
CTSZ CUEDC2 CYB561A3 CYB561D2 CYB5A CYFIP2 CYREN DAP DARS1 DARS2 DAZAP2 DBI DBNDD1 DBNL DCAKD DCDC2 DCN DCTN2 DCTN3 DDIT4L DEPDC1 DERA DEXI DGCR2 DGLUCY
DHCR7 DHFR DHFR2 DHRS4 DHRS4L1 DHRS4L2 DHX32 DKK3 DLGAP5 DMAC1 DMC1 DMKN DNAJB11 DNAJC10 DNAJC19 DNASE1L1 DNASE2 DOP1B DPP4 DPP9 DRAM2 DRAP1 DRC9 DRGX DSEL
DSTN DTD1 DTD2 DTYMK DUS4L DUT DYNC2I2 DYNLRB1 DYNLT1 ECE1 ECM1 ECSCR EDIL3 EDNRA EEF1AKMT2 EEIG2 EFEMP1 EFEMP2 EHBP1L1 EHD3 EI24 EID1 EIF1AX EIF1AY EIF3K
EIF4E3 EIF4EBP1 EIF4G3 ELFN1 ELFN2 ELK3 EMC4 EMC8 EMG1 EMILIN1 EMILIN2 EML1 ENG ENSA EPB41L1 EPB41L4B EPHB6 ERGIC1 ERGIC2 ERH ERLIN2 ESD ESM1 ESYT1 ETFBKMT
ETFRF1 ETV4 EVA1A EVI2A EVI2B EVI5L EXT2 EXTL1 EXTL2 EXTL3 F2R F2RL2 FAABTP FAM107B FAM110A FAM114A1 FAM167A FAM20A FAM20C FAM234A FAM241B FAM24A FAM24B FAM3A FAM3C
FAM81A FAR2 FBLIM1 FBLN1 FBLN2 FBLN5 FBLN7 FBXO25 FBXO36 FCGRT FCRLA FCRLB FDPS FEZ1 FEZ2 FGF1 FGF5 FGFBP1 FGFRL1 FGGY FH FHL1 FHL2 FIBCD1 FICD
FILIP1L FIS1 FKBP10 FKBP14 FKBP1A FKBP1C FKBP7 FKBP8 FKBP9 FLOT1 FMO3 FN1 FOLR2 FOLR3 FOSL1 FOXL1 FOXM1 FPR1 FRG2 FRG2B FRG2C FSTL1 FUCA2 FURIN FUT8
FXYD5 FZD6 FZR1 G0S2 GAA GALK1 GALNS GALNT1 GALNT15 GALNT5 GALNT6 GAMT GAS2L1 GAS2L3 GAS6 GBA1 GBP1 GBP2 GBP3 GBX2 GEMIN6 GFUS GGT5 GHDC GHITM
GJA5 GLB1L GLIPR1 GLRX GLT8D1 GLT8D2 GM2A GMPPB GNA12 GNAZ GNB1 GNB2 GNG11 GNG12 GNG2 GNG4 GNGT2 GOLM1 GOLM2 GPC1 GPC6 GPLD1 GPNMB GPR153 GPR160
GPR85 GPRASP1 GPRIN1 GPSM2 GPX8 GRIA1 GRK6 GRPR GSDME GSS GSTM1 GSTM4 GSTM5 GSTO1 GSTZ1 GTF2H5 GTF3A GTSE1 GUCY2C GYPC GYS1 H1-0 H6PD HACD4 HAGH
HAPLN1 HAS2 HAUS1 HAUS4 HDDC2 HDDC3 HEBP2 HEMK1 HEPH HEXB HGSNAT HIF1A HIGD1A HINT1 HLA-DMA HMBS HMGA1 HMGB1 HMGB3 HMGN1 HMGN2 HMMR HOMER3 HPF1 HPS3
HRH2 HS3ST3A1 HSBP1 HSD11B1 HSD17B6 HSDL1 HSP90AA1 HSP90AA4P HSP90B1 HSP90B2P HSPE1 HTRA1 ICAM2 ICMT IDH1 IDH2 IFI35 IFIT1 IFIT1B IFITM2 IFITM3 IFT27 IFTAP IGDCC4 IGFBP3
IGFBP4 IGFBP5 IGFBP6 IGSF23 IGSF3 IKBIP IKBKE IL13RA1 IL13RA2 IL18 IL24 IL6ST IL7R ILK IMPDH1 INHBA INHBB INHBE INSIG2 INSYN2B IRAK1 IRF2BP2 ISOC2 ITGA3 ITGA4
ITGA6 ITGAV ITGB1 ITGB1BP1 ITGB2 ITGB5 ITGBL1 ITIH3 ITM2B ITM2C JAM2 JCAD JMJD4 JOSD2 JTB KANK1 KANK2 KATNB1 KCNAB2 KCNG1 KCNS3 KCTD20 KDELR2 KDELR3 KIAA1143
KIAA1549L KIF14 KIF18A KIF20A KIRREL3 KISS1 KLF17 KLHL13 KLHL5 KNSTRN KRCC1 KREMEN1 KRT10 KRT15 KRT33A KRT7 KRT81 KRTAP1-1 KRTAP1-3 KRTAP1-4 KRTAP1-5 KTN1 L1CAM LAMA4 LAMB1
LAMB2 LAMB3 LAMC1 LAMC2 LAMTOR1 LAMTOR2 LAMTOR4 LAPTM4B LCP1 LDHA LDHB LDOC1 LEPR LEPROT LGALS1 LGALS3BP LGSN LHFPL1 LHFPL6 LIMA1 LIMK1 LIPA LIPE LOX LOXL1
LOXL2 LOXL4 LRFN3 LRP1 LRP10 LRRC15 LRRC17 LRRC20 LRRC32 LRRC8D LRRCC1 LRRN4CL LSM4 LSM5 LTBP2 LUM LY6E LY6K LZIC MACF1 MACROD1 MAD2L1 MAD2L2 MAGEA1 MAGEA10
MAGEA11 MAGEA12 MAGEA2 MAGEA2B MAGEA3 MAGEA4 MAGEA6 MAGEA8 MAGEA9 MAGEA9B MAGEC2 MAGED2 MAGEH1 MAMDC2 MANBAL MANEA MAP3K20 MAP3K7CL MAPK9 MAPKAP1 MARCHF11 MARCHF2 MASP1 MATN2 MAVS
MBNL1 MBNL2 MBNL3 MBOAT7 MCFD2 MCRIP1 MDFIC MDH1 MEA1 MED16 MEGF8 MELK MET METTL21A METTL23 METTL26 METTL3 METTL4 METTL6 MFAP4 MFAP5 MFF MFGE8 MFSD6 MGAT4B
MGLL MGMT MGST1 MGST3 MICOS10 MIF MIMS2 MLKL MMAB MME MMP1 MMP14 MMP2 MMP3 MMRN2 MND1 MOB3A MOCS2 MOK MORF4L2 MORN2 MPC1 MPC2 MPG MPP4
MPV17 MPZL2 MRC2 MRFAP1 MRFAP1L1 MRGPRX2 MRGPRX3 MRGPRX4 MRPL11 MRPL13 MRPL24 MRPL33 MRPL40 MSRB3 MTCH2 MTFR1L MTMR6 MTX2 MVP MYL12A MYL12B MYL6 MYL9 MYLK MYO7B
MYORG MYRF MYRIP MZT1 NAGA NBDY NCF2 NCLN NCS1 NDC80 NDUFA1 NDUFA12 NDUFA13 NDUFAF1 NDUFB10 NDUFB3 NDUFB4 NDUFB6 NDUFS5 NDUFS8 NECTIN2 NEDD4L NEDD8 NEIL2 NELFE
NEURL1B NFE2L3 NHP2 NIF3L1 NIPA2 NIPAL3 NLN NLRP10 NME1 NME7 NMNAT2 NMRAL1 NNMT NRP1 NRP2 NRSN2 NSD2 NT5E NTM NTN4 NTNG1 NTNG2 NTRK2 NUBP1 NUCB1
NUCB2 NUCKS1 NUDCD2 NUDT1 NUDT2 NUDT7 NUP37 NXT2 OAF OAS1 OAZ2 OCIAD2 OGFOD3 OGFRL1 OLFML1 OLFML2B OPN3 OR51B4 ORAI2 ORMDL2 OST4 OTULINL OXTR P2RX7 P3H2
P4HA1 P4HA2 PAFAH1B1 PAICS PAK3 PAM PAQR5 PARK7 PARPBP PBK PCBD1 PCDHB10 PCDHB11 PCDHB12 PCDHB13 PCDHB14 PCDHB16 PCDHB8 PCDHB9 PCDHGA10 PCDHGA11 PCDHGA2 PCDHGA3 PCDHGA4 PCDHGA9
PCDHGB7 PCDHGC3 PCK2 PCLAF PCNP PCOLCE PCOLCE2 PCSK9 PCYT2 PDAP1 PDCD1LG2 PDCD5 PDE1B PDE6D PDGFC PDIA3 PDIA4 PDIA6 PDLIM2 PDZD11 PEA15 PEF1 PEMT PEPD PEX10
PEX2 PFDN6 PFN1 PFN2 PGAM1 PGAM4 PGM1 PHB1 PHF7 PI4K2B PIGBOS1 PIGC PIGF PIGK PIGN PIGW PIGX PIGZ PIK3CD PIK3CG PIK3R2 PIP4K2B PJA1 PKIA PKM
PKMYT1 PKN1 PLA2G12A PLAAT3 PLAT PLD3 PLGRKT PLIN3 PLK1 PLOD1 PLP1 PLP2 PLPP3 PLS3 PMVK PNMA1 PNMA2 POC1B PODXL POGLUT3 POLR2J POLR2J2 POLR2J3 POMGNT1 POMP
POP5 PPIB PPIP5K2 PPM1M PPP1R13L PPP1R26 PRADC1 PRDX2 PRDX3 PRDX4 PRDX5 PRELP PRKACA PRKAR1B PROCR PRR11 PRR13 PRSS23 PRUNE2 PSAT1 PSENEN PSG1 PSG3 PSG4 PSG6
PSG7 PSG8 PSG9 PSMA4 PSMB1 PSMB5 PSMD10 PSPH PSRC1 PTGES3 PTGES3L PTGIR PTGR1 PTGS2 PTN PTP4A2 PTPRB PTPRF PTPRN2 PTTG1 PTTG2 PTTG3P PTX3 PYCR1 PYGL
RAB11A RAB1B RAB1C RAB27A RAB29 RAB9B RABAC1 RAC2 RALB RANBP1 RANGAP1 RANGRF RAPGEF3 RASD2 RBBP7 RBIS RCAN3 RCCD1 RCN3 RCSD1 REEP5 REN RFX8 RGS4 RHBDF2
RHNO1 RHOA RNASE4 RNASEH2A RNASET2 RNF157 RNF182 RNF26 RNH1 ROMO1 RPA2 RPA3 RPL36A RPL36AL RPL39L RPUSD1 RRAGA RTL3 RTL8A RTL8B RTL8C RTN4 RUMY1 RUMY2 RUMY3
RUMY4 RUVBL1 RUVBL2 RXYLT1 S100A10 S100A11 S100A13 S100A16 SAA1 SAA2 SAP30 SAPCD2 SBSN SCARA3 SCARB2 SCD SCN11A SCN4B SCOC SCP2 SCRN1 SCRN3 SDC1 SDC2 SDC3
SDHAF3 SDHC SEC11C SEC13 SEC23A SEC61G SECTM1 SEL1L3 SELENON SEMA3A SEMA3C SEMA4F SEMA5A SEMA6B SEPTIN10 SEPTIN2 SEPTIN3 SEPTIN7 SEPTIN9 SERF2 SERINC3 SERPINB2 SERPINB6 SERPINB7 SERPINB8
SERPINE1 SERPINF1 SERPING1 SERPINH1 SERTAD4 SEZ6L2 SFRP1 SGCE SGSH SH2D1A SH2D1B SH2D4A SH2D5 SH3BGRL SH3KBP1 SH3RF2 SH3TC2 SHISA3 SHKBP1 SIGIRR SIGLEC15 SIL1 SIRPB1 SIRPG SKA2
SLC16A2 SLC16A3 SLC19A1 SLC25A23 SLC25A39 SLC25A43 SLC25A5 SLC26A2 SLC29A1 SLC33A1 SLC33A2 SLC37A4 SLC38A10 SLC39A8 SLC41A3 SLC44A1 SLC44A2 SLC45A4 SLC52A3 SLC6A17 SLC6A9 SLC9D1 SLCO4A1 SLIT3 SMAD6
SMAGP SMC1A SMC2 SMCO4 SMIM15 SMIM19 SMIM3 SMIM30 SMIM7 SMPD1 SMS SNCAIP SNCG SNED1 SNF8 SNRPD1 SNRPD2 SNRPE SNRPF SNRPG SNRPGP15 SNU13 SNX17 SNX19 SNX3
SORBS3 SPA17 SPAG16 SPARC SPATC1L SPATS2L SPC25 SPCS1 SPCS3 SPG21 SPINT2 SPN SPOCD1 SPOCK1 SPRYD7 SPTB SPTLC3 SRGN SRI SRP9 SRPX SRR SSBP1 SSNA1 SSPN
SSR1 SSR2 SSR3 SSR4 SSU72 SSX1 SSX2 SSX2B SSX2IP SSX3 SSX4 SSX4B SSX5 SSX6P SSX7 SSX8P SSX9P STAMBPL1 STARD10 STC1 STEAP1 STEAP1B STEAP3 STING1 STK16
STMN1 STMP1 STN1 STRADB STRAP STRBP STX8 SUB1 SULF1 SUMF1 SUMO2 SUMO3 SUN2 SUSD2 SUSD4 SV2A SVBP SVIP SWI5 SYNPO2L TADA3 TAF7 TAF9 TAGLN TALDO1
TAPBPL TBC1D1 TBC1D16 TBC1D5 TBC1D9B TBCA TCAF2 TCAF2C TCAIM TCEAL3 TCEAL5 TCEAL7 TCEAL8 TCEAL9 TCF19 TCN2 TCTN1 TECR TEK TENM3 TESMIN TFDP1 TFDP3 TGOLN2 THBS2
THOC7 THY1 THYN1 TIE1 TIGD2 TIMM10 TIMM21 TIMMDC1 TIMP1 TIMP2 TIMP3 TIMP4 TINAGL1 TINF2 TIPE1 TK1 TLCD4 TLE5 TLN1 TLR4 TM4SF1 TM4SF4 TMA7 TMA7B TMBIM4
TMBIM6 TMC5 TMEM106C TMEM109 TMEM115 TMEM120A TMEM127 TMEM132A TMEM141 TMEM14A TMEM14B TMEM14C TMEM14DP TMEM14EP TMEM158 TMEM168 TMEM184B TMEM185B TMEM200A TMEM203 TMEM204 TMEM205 TMEM219 TMEM258 TMEM267
TMEM35A TMEM45A TMEM54 TMEM69 TMEM71 TMEM87B TMSB15A TMSB4X TNC TNFSF12 TNFSF12-TNFSF13 TNNT1 TOMM34 TOMM6 TOR1A TP53I11 TPCN1 TPD52L1 TPGS2 TPM4 TPMT TPP1 TRAF3IP3 TRAPPC1 TRAPPC9
TRIB3 TRIM2 TRIM55 TRIOBP TRIP13 TRIQK TRMT112 TRMT2B TRNP1 TRPT1 TRPV2 TSG101 TSPAN10 TSPAN17 TSPAN18 TSPAN3 TSPAN4 TSPAN5 TSPAN9 TSPO TST TTYH3 TUBA3C TUBA3D TUBB
TUBB6 TUBG1 TWSG1 TXN TXNDC12 TXNDC17 UBA1 UBAC2 UBE2D2 UBE2E1 UBE2F UBE2T UCHL1 UCP2 ULBP1 ULBP2 ULBP3 UMAD1 UNKL UQCC2 UQCRQ VAMP5 VANGL1 VAT1L VBP1
VCAN VDAC3 VEPH1 VLDLR VMA21 VOPP1 VPS29 VPS4A VTI1B VTN WARS1 WASHC3 WDR1 WDR13 WDR45B WDR54 WNT5B XDH XPNPEP2 XPO7 XPOT XRCC1 YIPF2 YWHAB YWHAH
YWHAZ ZCCHC24 ZCRB1 ZDHHC12 ZDHHC18 ZDHHC5 ZDHHC9 ZER1 ZFP41 ZHX3 ZNF32 ZNF428 ZNF582

Gene list: PMC8109836-ppat.1009567.s010.xlsx-deseq2 ATRX DOWN-GeneName
Study: PMC8109836
